Organism: Schizosaccharomyces pombe
Source: Gene Ontology annotations
Aspect: cellular component
Evidence codes: IBA biological aspect of ancestor; IEA electronic annotation; IPI physical interaction

Genes annotated directly (3):
- cka1: part of, IPI PMID:25410910; IPI with ckb1 PMID:25410910; IBA; IEA
- ckb1 (CK2 family regulatory subunit Ckb1): part of, IPI PMID:25410910; IPI with cka1 PMID:25410910; IEA; IBA
- ckb2 (CK2 family regulatory subunit protein): part of, IPI PMID:25410910; IEA; IBA

GO term: protein kinase CK2 complex
A protein complex that possesses protein serine/threonine kinase activity, and contains two catalytic alpha subunits and two regulatory beta subunits. Protein kinase CK2 complexes are found in nearly every subcellular compartment, and can phosphorylate many protein substrates in addition to casein.
Identifier: GO:0005956
Synonyms: casein kinase II complex
Parent terms: is a intracellular protein-containing complex; is a serine/threonine protein kinase complex
